# GOBP_ERBB_SIGNALING_PATHWAY

Organism: Mus musculus
Source: MSigDB 2026.2.Mm, GO biological process

ERBB signaling pathway

Members (145):
Abcb1a, Abcb1b, Abcg2, Abl1, Abl2, Acp4, Adam17, Adgre4, Adora1, Adra2a, Adra2b, Adra2c, Afap1l2, Agr2, Agt, Akt1, Antxr1, Areg, Arf4, Bcar1, Bcar3, Braf, Btc, Cadm1, Caml,
Cbl, Cblb, Cblc, Ccdc88a, Cdh13, Ceacam1, Ceacam2, Chmp6, Cnot9, Cpne3, Ctnnb1, Dab2ip, Dbx2, Dgkd, Dgkq, Dusp3, Efemp1, Egf, Egfr, Epgn, Erbb2, Erbb3, Erbb4, Ereg, Errfi1,
Esr1, Esr2, Fam83a, Fam83b, Fasl, Fbxw7, Fer, Gab1, Gabpa, Garem1, Gper1, Gprc5a, Grb2, Hap1, Hbegf, Hdac6, Hip1, Hip1r, Hras, Iqgap1, Itga1, Kif16b, Lgmn, Map2k1, Map2k2,
Map2k4, Mapk1, Mapk3, Mapk8, Mmp9, Mvb12a, Mvb12b, Mvp, Myoc, Neu3, Nppa, Npr2, Nrg1, Nrg2, Nrg3, Nrg4, Nup62, Pde6g, Pde6h, Pdpk1, Pigr, Plau, Plaur, Plce1, Plcg1,
Prickle1, Psen1, Psen2, Ptk2, Ptk2b, Ptpn11, Ptpn12, Ptpn2, Ptprf, Ptprj, Ptprr, Rab7, Raf1, Rala, Ralb, Rbpj, Rhbdf1, Rhbdf2, Rnf115, Rnf126, Rtn4, Sh3gl2, Sh3tc2, Shc1, Shkbp1,
Slc30a10, Snx5, Socs4, Socs5, Sos1, Sox9, Spg21, Spry1, Spry2, Spry4, Src, Tfap2a, Tgfa, Tgfb1, Tsg101, Vil1, Vps25, Wdr54, Zfyve28, Zgpat

Exact source: GO:0038127
